Organism: Macaca mulatta
Source: Gene Ontology annotations
Aspect: biological process
Evidence codes: IEA electronic annotation

Genes annotated directly: involved in, IEA (4):
SCARB1, SLC19A3, GC, SLC19A2

Further genes annotated to more specific terms (13):
SLC44A4, SLC25A19, SLC23A2, ABCC5, SLC22A1, A0A5F8AF03, SLC46A1, SLC19A1, SLC22A2, LRP2, SLC5A6, SLC27A1, SLC23A1

GO term: vitamin transmembrane transport
The process in which a vitamin is transported across a membrane. A vitamin is one of a number of unrelated organic substances that occur in many foods in small amounts and that are necessary in trace amounts for the normal metabolic functioning of the body.
Identifier: GO:0035461
Synonyms: vitamin membrane transport
Parent terms: is a vitamin transport; is a transmembrane transport
Child terms with annotated genes: L-ascorbic acid transmembrane transport (2); pantothenate transmembrane transport (1); thiamine transmembrane transport (6); vitamin A import into cell (1); folate transmembrane transport (4); biotin import across plasma membrane (2)
